Gene set: Stickler syndrome, type 1
Species: Homo sapiens
Database: Enrichr library DisGeNET
Set type: genes associated with a disease
Resource: https://www.disgenet.org

Genes (32):
AKR1B1 BCL2 CEACAM5 CEACAM6 COL11A1 COL11A2 COL2A1 COL9A1 COL9A2 COL9A3 CXCR4 FJX1 GAST GZF1 IFNG IL10 IL6 KLF4 LOXL3 LRP2 MLH1 MT-CO2 NFE2L2 PLXNA2 PTGS2
RPS6KA3 SULT2A1 TECTA TGFB1 TNF WRN ZAP70
